Haim-Munk syndrome
Homo sapiens, GenCC gene-disease validity submissions

Identifier: MONDO:0009491

Genes (1):
- CTSC (cathepsin C): moderate (autosomal recessive, Ambry Genetics); strong (autosomal recessive, Labcorp Genetics (formerly Invitae)) PMID:10411926 PMID:10662808; limited (unknown, Labcorp Genetics (formerly Invitae)) PMID:10662807; supportive (autosomal recessive, Orphanet) PMID:10662807; 1 more
